Organism: Homo sapiens
Source: Harmonizome dataset GO Molecular Function Annotations 2015
Set type: molecular function

Genes (9):
ACSS1 ACSS2 APRT CYB5R3 FBP1 PRKAG1 PRKAG2 PRPS2 PYGL

Gene list: amp binding
Interacting selectively and non-covalently with AMP, adenosine monophosphate. (Gene Ontology, GO_0016208)
Link: http://amigo.geneontology.org/amigo/term/GO:0016208
